Organism: Homo sapiens
Source: DisGeNET, all sources
Class: Organism Attribute

Score 0.1 to 0.3 (249):
ACAN, ARSL, ATP5MC2, BAG1, BCKDHB, BCL2L2, SERPINH1, CD79B, CDK6, COL11A1, CPN1, CS, CYP19A1, DOCK3, EPB41L1, ESR1, ETV6, EFEMP1, FER, FGFR4, FLI1, FOLH1, GCKR, GHR, GHSR,
GNA12, GRK5, HLA-B, ID4, IGF1, IGF1R, IL11, INSR, ITPR3, KCNJ12, KCNJ16, KCNQ1, LOXL1, LTBP1, LTBP2, SMAD3, MAT1A, MAP3K3, MFAP2, MYO9A, MYO9B, MYT1, SEPTIN2, NFATC4, NFIC,
NGFR, NME2, CNOT4, NPPC, NPR3, NUCB2, PAPPA, PCCB, PCSK5, PDE3A, PDE8A, PIGF, PLAG1, PML, POLR2A, POU5F1, PPARD, PPP2R2A, PPP3R1, PRKCA, PRKCZ, PRKG2, PSMC3, PSMD12, PTCH1,
PTPRJ, RAD51B, REST, SH3GL3, SLC22A5, SLIT3, STAT2, TEAD1, TGFB2, TGFB3, TNXB, ZNF76, ZNF142, SLBP, HMGA2, GDF5, SYN3, H2BC7, PIP4K2B, SUPT3H, CTSF, CRADD, SUCLG2, SOCS2, DLEU2,
FUBP3, DCLK1, TRIP11, EIF2AK3, H6PD, CLOCK, ZBTB24, ELMO1, GFPT2, NUP153, MPHOSPH9, DLEU1, PROCR, CDC42EP3, IGF2BP3, MMP24, MTMR11, TMED10, POLG2, PXMP4, ZNF652, SCMH1, EFR3B, SAMD4A, TTLL5,
TNRC6B, PASK, SULF1, TASOR, FBXW11, ANKS1A, ATP13A2, RYBP, RAB26, DNM3, ZBTB20, ZNF638, SLCO1B3, GIT1, RHOD, DEF6, PDE11A, DNAJC27, RSRC1, DTL, VTA1, CDK5RAP1, SLCO1C1, SMOX, UGT1A10,
UGT1A8, UGT1A7, UGT1A6, UGT1A5, UGT1A9, UGT1A4, UGT1A1, UGT1A3, TET2, DYM, DUSP23, DYNC2I1, SBNO1, UQCC1, CCDC91, DRAM1, CCDC88A, ADAP2, TULP4, ZMIZ1, ADAMTSL3, ADGRG6, ZFAT, MYH7B, ZNF462,
PAPPA2, NCAPG, HHIP, IPPK, ILRUN, FNDC3B, MICAL1, CENPO, LIN28A, ACBD4, CAMKMT, NHEJ1, ATAD5, WWC2, CEP63, ADAMTS10, ANTXR1, METTL25, MAML2, DOT1L, L3MBTL3, ZNF341, COL27A1, CABLES1, RFT1,
STRADA, IFT43, LRRC37B, TSEN15, SPATA33, ANKRD13B, DIS3L2, SPTY2D1, DRAIC, LINC00471, SLC38A9, AMZ1, QSOX2, ADAMTS17, ZNF367, ZBTB7C, DLEU7, SMIM29, JAZF1, ZBTB38, ZNRD2-DT, LCORL, COL24A1, ADGRD1, DCBLD1,
C14orf39, ZNF678, CTU2, CATSPER4, H2AC9P, DIPK1A, LIN28B, ZFAS1, MIR3936HG, HHIP-AS1, NME1-NME2, DIRC3, LIN28B-AS1, LINC03041, LINC01088, MICA, BCL2L2-PABPN1, HELLPAR, MMP24OS, PKN2-AS1, MEF2C-AS1, LINC02456, LINC02571, SLCO1B3-SLCO1B7

Disease: Height
UMLS: C0489786
